Organism: Homo sapiens
Source: CellMarker 2.0
Tissue: Undefined
Condition: normal

Marker genes (26):
- IL18R1 (interleukin 18 receptor 1): company (PMID )
- STAT4 (signal transducer and activator of transcription 4): company (PMID )
- TBX21 (T-box transcription factor 21): company (PMID )
- IL27 (interleukin 27): reported as IL-27; company (PMID )
- TNF-beta: company (PMID )
- IL12RB1 (interleukin 12 receptor subunit beta 1): reported as CD212; company (PMID )
- CXCR3 (C-X-C motif chemokine receptor 3): reported as CD183; company (PMID )
- KLRD1 (killer cell lectin like receptor D1): reported as CD94; company (PMID )
- CSF2 (colony stimulating factor 2): company (PMID )
- LT-betaR: company (PMID )
- IL-12: company (PMID )
- DPP4 (dipeptidyl peptidase 4): reported as CD26; company (PMID )
- IFNGR1 (interferon gamma receptor 1): reported as CD119; company (PMID )
- CCR5 (C-C motif chemokine receptor 5): reported as CD195; company (PMID )
- HAVCR2 (hepatitis A virus cellular receptor 2): company (PMID )
- CXCR6 (C-X-C motif chemokine receptor 6): reported as CD186; company (PMID )
- CCR1 (C-C motif chemokine receptor 1): reported as CD191; company (PMID )
- TNFSF11 (TNF superfamily member 11): reported as CD254; company (PMID )
- STAT1 (signal transducer and activator of transcription 1): company (PMID )
- STAT6 (signal transducer and activator of transcription 6): company (PMID )
- IFN-gamma: company (PMID )
- TNF (tumor necrosis factor): reported as TNF-alpha; company (PMID )
- IL2 (interleukin 2): reported as IL-2; company (PMID )
- IL18 (interleukin 18): reported as IL-18; company (PMID )
- LT-alpha: company (PMID )
- CD4 (CD4 molecule): company (PMID )

Cell type: T helper1 (Th1) cell, Undefined
Cell Ontology: CL:0000545
